Phenotype: ectopic cerebellar granule cells
Species: Mus musculus
Database: Mouse Genome Informatics, Mammalian Phenotype annotations of single-gene genotypes
Description: granule cell body resides in a place other than the external or internal granule layer of the cerebellum
Identifier: MP:0002762
Parent terms: is a abnormal cerebellar granule cell morphology; is a ectopic neuron

Genes whose perturbation gives this phenotype (14):
- Pou1f1 (POU domain, class 1, transcription factor 1): Pou1f1<dw-J>/Pou1f1<dw-J> PMID:9779941
- Unc5c (unc-5 netrin receptor C): Unc5c<rcm>/Unc5c<rcm> PMID:1401878; Unc5c<rcmTg(Ucp)1.23Kz>/Unc5c<rcmTg(Ucp)1.23Kz> PMID:9126743; Unc5c<rcm>/Unc5c<rcm> PMID:9550145
- Plxna2 (plexin A2): Plxna2<tm1Hfu>/Plxna2<tm1Hfu> PMID:18327254; Plxna2<nmf454>/Plxna2<nmf454> PMID:18327254
- Lyst (lysosomal trafficking regulator): Lyst<bg>/Lyst<bg> PMID:1523694
- Sema4c (sema domain, immunoglobulin domain (Ig), transmembrane domain (TM) and short cytoplasmic domain, (semaphorin) 4C): Sema4c<tm1Matl>/Sema4c<tm1Matl> PMID:21122816; Sema4c<tm1Matl>/Sema4c<+> PMID:21122816
- Abl1 (Abl proto-oncogene 1, non-receptor tyrosine kinase): Abl1<tm2.2Goff>/Abl1<tm2.2Goff> PMID:20980600
- Astn1 (astrotactin 1): Astn1<tm1Hatn>/Astn1<tm1Hatn> PMID:11861479
- Akt3 (Akt serine/threonine kinase 3): Akt3<Nmf350>/Akt3<Nmf350> PMID:21159799
- Cdk5r1 (cyclin dependent kinase 5, regulatory subunit 1): Cdk5r1<tm1Ivi>/Cdk5r1<tm1Ivi> PMID:14627648
- Rora (RAR-related orphan receptor alpha): Rora<tmgc26>/Rora<tmgc26> PMID:20722722
- Adgrg1 (adhesion G protein-coupled receptor G1): Adgrg1<tm1Lex>/Adgrg1<tm1Lex> PMID:19515912
- Apc2 (APC regulator of WNT signaling pathway 2): Apc2<tm1Mno>/Apc2<tm1Mno> PMID:22573669
- Plxnb2 (plexin B2): Plxnb2<tm1Matl>/Plxnb2<tm1Matl> PMID:17409257
- Pomk (protein-O-mannose kinase): Pomk<Gt(OST243203)Lex>/Pomk<Gt(OST243203)Lex> PMID:21746835
